Gene list: PMC7021771-41467 2020 14684 MOESM8 ESM.xlsx-CASZ1 Specific peaks-Nearest Ensembl CASZ1
Species: Homo sapiens
Database: Enrichr library Rummagene transcription factors
Study: PMC7021771
Set type: gene sets mined from supplementary tables of open-access papers
Resource: https://rummagene.com/

Genes (611):
CDH2, LRCH1, PTPRO, CD200R1, SLC38A6, CRIM1, SPTBN1, MPRIP, DYNC2I1, ARHGEF28, CITED1, SBSPON, LAMA2, TSHZ3, TRAF3IP2, ICE2, FRG2C, GJA10, ACVR2A, MTUS2, SLX4IP, VWA3A, LYRM1, FAHD2A, TMC3,
CSNK2A1, GPX8, GNAS, ASAP1, FRG2B, PPFIBP1, GAS1, KREMEN1, RBFOX2, ZNF90, SAMD4A, LRRIQ3, MTUS1, OPCML, GHR, SH3YL1, NID2, IPCEF1, MAB21L2, EBF1, SYCP2, EFEMP1, SLC4A7, EDEM3, PLCB1,
FAM133A, PLPPR4, EMC2, RAD51B, RAB18, SMIM20, EYA4, NCKAP5, SLC24A3, ZNF726, SSBP2, LGALS8, CDCA7, CSNK2A3, LHFPL2, RAD23B, GPRIN3, SYBU, IPO11, RTN4, RUMY4, PDE10A, ITSN2, GADD45A, CARTPT,
ADGRL2, FAM3C, TMEM178A, FOXD4L6, CNOT4, WNT8B, INSYN2A, WDR41, ST8SIA2, RBPJ, SCML4, EPHA3, TNFRSF19, HIVEP2, BMPER, CREG2, SLC38A4, ZNF608, IMMP2L, PCDHAC2, USP47, ANTXR2, DCLK1, FOXD4L5, ASB4,
SLC2A12, RUMY1, RUMY3, CHRM3, SHROOM4, RALGAPA2, HS3ST2, NOL4L, STX11, KIRREL1, CACNA2D1, SHISA9, MAP3K1, ESD, QPCT, ZNF708, MACROD2, IPO8, KCNMA1, VAMP3, NT5C2, SLC14A1, ATE1, PCDH7, CHD7,
GCOM1, TRIM49D1, FOXD4L1, THOC2, SLC38A1, TXNDC8, FSTL1, ODAD2, FAM50B, FGGY, SPAG17, SNURF, EHBP1, XPNPEP1, N4BP2L2, PCLO, CCT8L1P, GDNF, TNRC6B, PDE4DIP, EFCAB10, DYRK1A, ARHGAP17, DRD2, ING3,
SNRPB2, SEMA3E, PLBD1, SRBD1, ESM1, CCNG2, SMARCB1, SASH1, TOM1L2, POLR3GL, DDX25, SGCG, DAAM1, AGBL3, FOXP2, GDAP2, SSTR4, CDK1, STC1, COL1A2, OTOA, ATXN7L1, TMEM200A, SESN3, FOXD4,
PHC1, BTBD19, TRIM49, SHPRH, KATNIP, MTBP, CCDC80, CD226, SCG2, MEGF10, PDE3A, CMA1, INPP5A, MANSC1, ANGPT2, DTNBP1, ITPR1, PDGFC, MSRB3, XCL2, SORBS2, MYZAP, EMP1, QTMAN, HHAT,
NEUROG1, GMCL2, LDB2, MED30, CD36, EVA1A, ART1, EXT1, FGF2, CAND1, SIX1, SMYD2, PHF14, FAM174B, LCORL, CDK6, SLC1A3, TANK, IFFO2, SCO1, TBC1D4, RASSF10, JPH1, SH2B2, PTPRF,
PRSS23, WDFY2, ARRDC4, ADAM12, TRIM43, PALM2AKAP2, NDRG1, ARSA, SCAPER, RAD21, POLR2M, LAPTM4A, PARVA, RUSC2, BPNT2, PAPSS1, RGS4, TRIM77, LRP12, S100A11, KANSL1L, NOG, FRMD4A, MLIP, ADAMTS16,
CREB5, SLC14A2, CGNL1, SPRED2, SAMD5, PFDN4, HIVEP3, ACBD6, EBF2, RERGL, RLN2, MMADHC, SVIL, TRIM64C, CD200R1L, ANXA2P2, TSPAN12, OSBPL8, ANKFN1, PCSK1, PABPC4L, IRF2BP2, ZNF148, ZNF117, AP2A2,
THUMPD2, USF3, FOXA1, CDK14, TNFSF18, XYLT1, NR2F2, DGKI, SMAD9, NTPCR, EGF, RAP1GAP, TRIO, USP31, PARD3B, HSD17B12, ARHGEF18, ATP8A2, PALLD, TRPS1, ST3GAL4, NRCAM, COQ2, ETV6, ABLIM1,
XCL1, TP53BP2, PIP4K2A, ALX4, PLEKHG3, SAMD4B, MAGI1, RLN1, TRIM51G, UTY, RSPO2, TLCD4, SORCS1, PHF21A, CCDC141, TBL1X, AKAP6, MYNN, LPAR1, CCDC91, MROH9, NR1I2, PIK3R1, FBP1, NUAK2,
PPM1H, TRPA1, ZNF595, BFSP2, ADGRV1, TRIM64, FLI1, COL8A1, JCAD, WDR45B, RAMP1, DEK, KIF4A, BNIP3L, PTCHD1, ATF7IP, SPZ1, ADCY8, MAP2K1, GPR135, NPNT, DDAH1, CCN2, MAP1A, SGCD,
DCP1B, CD96, LRRC52, C2CD3, NAV3, FOXD4L3, KIF16B, CEP63, SBNO2, TNS3, FADD, ANKRD55, ZNF728, GJA5, HS3ST4, GBF1, ZNF718, TCF21, YBX3, CCSER1, ADAMTS6, TSPAN3, KIF4B, NUAK1, ATF7,
ABHD10, FAM185A, STARD13, IGFBP3, EPHB4, TRIM45, NRP2, OTOR, MCC, MEF2C, COLGALT2, BMP4, ZAR1L, STXBP6, CAVIN2, BET1, PPARGC1A, PBX1, SH2D4A, TRIM49C, TAX1BP1, VGLL2, NAV1, FERD3L, LRMDA,
MAMDC2, UPP1, DDR2, CALD1, KICS2, CCT8L2, SYCP3, ABCA4, MTHFS, ARHGAP18, ZNF706, LMNB1, FBXO30, PXDN, RUMY2, LRATD2, INSIG1, HABP2, KCTD12, FERMT2, TRIM64B, SIRT4, MAPRE2, ZNF521, PBX3,
BARX2, ARHGAP32, NOTCH2, LMO7, GCK, SHISA2, ARHGAP12, RAVER2, OGDH, SLC8A1, TRIM43B, THBS1, NCOA7, EDN3, TSEN15, ANXA2, TCF7L2, HSPA12A, GATB, TANGO6, PCED1B, ARB2A, LMO3, ACADSB, POSTN,
KTN1, ETS1, ALCAM, PARP1, CWH43, SYNM, GLCCI1, DCLK2, PTPRD, VGLL4, FRMD6, LMOD2, COX4I2, ZFP64, NBAS, TRIM51, DACT1, DUSP26, HIPK2, MTERF1, CLK4, PCDHB14, OXR1, MBP, ATP8B4,
COL15A1, EPB41L2, CSGALNACT1, TLE1, RGS7, CLDN23, STK39, CTNND2, PDE4D, ZNF716, SLC44A3, GMCL1, ANO4, STUM, ZNF184, ZNF732, SCOC, ACVR1, GTF3A, CAPZA2, KIAA0232, FZD1, COL14A1, DHX32, SCN9A,
PDE1A, RRAS2, FOXP1, TRIM49D2, NPVF, TFEC, CEMIP2, ZNF490, EGFR, RXFP2, DIPK2A, STRA8, CTBP2, DOCK5, MPP7, ETNPPL, KIF13B, SCCPDH, TRIM49B, BBS9, SOX6, LBR, TRIM2, ELMO1, ERCC2,
MOXD1, BNC2, CCNB1IP1, ATP9B, CDC27, SLC30A8, LRFN5, CASD1, MSGN1, CDC50B, KCNJ6, CD200, FGL2, CABCOCO1, AKR1B1, THSD4, REV1, BTBD3, STMND1, NTF3, PRKD1, SMLR1, LPP, PGRMC2, TNC,
FAHD2B, SOX5, STAP2, INSM1, IL17B, GLI3, CDC42EP3, HCN1, DOK5, WIPF3, PARD3, RBMS1, GLRB, MNS1, NFKBIZ, GPR156, FAM133B, NAV2, RICTOR, MTURN, THBD, SIPA1L2, RPRM, PGPEP1L, GNAI1,
TEAD1, L3MBTL3, MYOF, VXN, SNRPN, AUTS2, SLC38A9, HACE1, DNER, FRG2, TTC23, ELAC2, TRMT5, IRS1, PHLDB2, PRG4, CNTN5, DYNLRB2, PLCB4, LAMB1, FOXD4L4, SCAI, SRGAP2, TEKT3, PHRF1,
PLXNA1, MRPS28, ZNF880, MDGA2, SIPA1L1, VLDLR, TBL1Y, ZFHX4, IPMK, ARID5B, KDM5D
